Organism: Canis lupus familiaris
Source: Gene Ontology annotations
Aspect: cellular component
Evidence codes: IEA electronic annotation

Genes annotated directly (2):
- SORL1 (sortilin related receptor 1): located in, IEA
- ZDHHC19 (zinc finger DHHC-type palmitoyltransferase 19): located in, IEA

GO term: perinucleolar compartment
The perinucleolar compartment (PNC) is a subnuclear structure associated with, but structurally distinct from, the nucleolus. The PNC contains large amounts of the heterogeneous nuclear ribonucleoprotein complex (hnRNP) called hnRNP 1 (PTB). Many RNA binding proteins as well as RNA polymerase III transcripts are highly enriched in this compartment. PTB and pol III transcripts are required for the integrity of the PNC.
Identifier: GO:0097356
Synonyms: perinucleolar region
Parent terms: is a cellular anatomical structure; part of nuclear lumen
